Organism: Homo sapiens
Source: Probes & Drugs

Targets (4):
- FTL (ferritin light chain): biochemical pActivity 4.65
- RORC (RAR related orphan receptor C): biochemical pActivity 4.45
- TIMM10 (translocase of inner mitochondrial membrane 10): biochemical pActivity 4.58
- TIMM23 (translocase of inner mitochondrial membrane 23): biochemical pActivity 4.97

Compound: PD230965
